# an3ca

Organism: Homo sapiens
Source: Harmonizome dataset HPA Cell Line Gene Expression Profiles
Set type: cell line
Association: gene-cell line associations by differential expression of gene across cell lines
Measurement: gene expression by RNA-seq

High expression (1035):
DIPK2A, MALSU1, SELENOM, SMCO3, CHD3, POC1B-GALNT4, KCNE4, COXFA4L2, PNCK, C1QL4, MMADHC, KAZN, KLHDC10, ANKRD31, RIMOC1, TMEM88, TPK1, PRPH, TSNAXIP1, BTBD3, GCAT, TRAPPC13, OGA, MMP11, ZNF596,
LRRC27, MGP, DLX1, PIK3R2, CUBN, YIPF3, SPRY3, LINC01560, RSU1, MECR, MEST, TIAL1, TRA2A, TCTN3, SMARCD3, XXYLT1, HOXC6, PCDHGB7, AK9, BCORL1, QPCTL, PPIL6, C1orf54, TMEM220, LMO4,
CNPY4, YTHDC2, TDRD3, XTBD1, RWDD1, GFM2, LGALSL, GNL1, NFIB, MTG1, HACE1, TTYH1, BRD8, SKP1, MSH4, DLX2, TRIM66, ZFP2, CHST14, PDGFRL, ZBTB9, C12orf60, FGFR1, B3GALT1, ZBED3,
KAZALD1, ABHD16A, FOXC1, HDDC2, MARCHF5, ZUP1, HOXC10, TRAPPC2, ZNF879, STOX1, NFIA, LIPA, DNAH10, HOXA2, PLAC8L1, MEX3B, EMC1, SPRY1, ZNF354B, CWC27, PPT2-EGFL8, MARVELD1, ARL4A, ATAT1, GANAB,
KIAA1191, GRPEL2, HOXA6, FUT8, NFYA, CA11, ZFHX2, SLC38A2, ARHGAP19, PIK3R1, ZNF682, HDAC3, PKDCC, ZNF783, UBA1, SPRY2, FOXD2, PRRT1, ELOVL5, ZNF2, HOXA5, MORN4, HELLS, MIER3, ALDH7A1,
PLEKHA4, GSTM4, PMS2, PDIA4, TRUB1, WDR11, SERAC1, TCTN1, ZKSCAN3, ZNF354A, BEAN1, BCL7C, ZNF852, KLHL22, RWDD2A, PCGF2, ST6GALNAC6, CEP164, ZSWIM8, NDUFB8, DCUN1D4, CCNJ, GRIPAP1, HYOU1, POLR2M,
IQCN, ATN1, FRA10AC1, CCSER2, ATF6B, ERV3-1, PCSK4, ZNF283, ZKSCAN5, TIGD1, KIF27, GALNT4, IDE, BUD23, DIXDC1, MSH5, KLRK1, ABCG4, STIMATE-MUSTN1, RCN3, GPM6B, NXPH4, P3H1, CRELD2, DKKL1,
EPOP, LSMEM1, CCDC13, IL17RD, TMLHE, DCTN4, BOC, UBE2D1, BTRC, CITED1, ZNF570, SLC35B2, TBX2, SYS1-DBNDD2, GOLGA6L9, ZNF736, ZNF354C, ZNF41, KBTBD6, ENTPD7, DNAI4, SLC25A52, FKBP14, BTAF1, NOTCH4,
POM121C, ALDH1A2, LRRC73, PIP4K2B, TMEM59L, UBTD2, RNFT2, ZFP30, CEP162, KCNE2, AGPAT1, IRGQ, TMEM221, POM121, CALML6, NEK9, ZFP69B, GAGE12J, ZNF625-ZNF20, AP3B1, GPR162, NACC2, HOXC9, LIPG, ABI2,
MAST1, POMK, TBX19, TSPYL2, GFOD2, JMJD8, ERCC1, CARD16, REEP2, TRIM9, COL1A2, RNF145, WDR13, PRCP, SCAMP1, KRABD3, PDE4D, NLGN2, PEX1, CBARP, GAGE12G, GAGE1, EXOC3-AS1, GAGE12F, BBX,
GNRH2, HARS2, PARD6A, ATG10, IFT88, ADGRL1, SLC25A23, CBY1, KLHL7, OPLAH, ZNF709, CFAP263, SLC29A4, APRG1, GAGE2D, ACTA2, FGF22, DLK2, GAGE2E, RGS10, SCHIP1, GLI1, CCDC127, SLC35G1, BCAS3,
SOX4, POC1B, ZNF746, MIR1915HG, P2RY6, CUL7, RNF146, ZNF18, CRYL1, UTP15, GAGE10, BCLAF3, SPATA6, DYNC2I1, GLT8D2, TLE2, IFIT5, TDRD12, P3H4, PSPH, FAM151B, POLB, HIPK4, UBLCP1, SUFU,
SHC4, RBM28, POMZP3, TMEM260, SPDYA, C5orf24, SIRT3, SPATA7, UBAP1L, TIMP1, KDM4A, PAXIP1-AS2, AP4M1, TUBE1, LINC00999, GTF2H4, KCTD18, MAPK11, KANK1, BLTP3A, LRRC75B, RSPH10B, IFIT1, VTA1, CFAP70,
PTCH2, GBE1, EPHB4, AASS, AMIGO1, HSD17B4, NIPSNAP1, ALDH18A1, PLXNA3, ZNF284, CCDC150, PHF13, NAT14, PTPRS, XPO5, TRIM23, ZNF322, C19orf73, ZDHHC9, FTSJ1, PCM1, H2AC4, KDM3B, ADCK1, DHH,
POTEF, GAGE2C, ZNF878, FAM133B, PPIC, H2AC20, SLC2A11, PCDHB11, MIA, COTL1, ADGRB1, SHISA3, ENTREP3, FNDC4, APLP1, UNC13B, GAGE2B, RSPH10B2, PBX2, MEGF11, DXO, ZNF318, PSPN, ZNF346, AARS2,
H4C11, RBAK, CADM4, FBXL6, RXRB, KIF1A, TTL, PNPLA4, LRRC49, FAM86B1, TEAD2, WDR25, TMSB4X, SOBP, FGL1, MAML1, KLHL27, MDH1B, MMS19, PGBD1, FKBPL, GAGE12I, PCDHAC2, HARS1, TJAP1,
ZNF32, LLGL1, ZMAT5, TIGD6, DDAH2, ST3GAL5, AKR1C1, H4C12, ZNF467, ZNF571, IZUMO4, TSHZ2, LRRC37A3, ZNF782, ZNF117, WDR46, DUSP6, ATP8A1, MSS51, SAR1A, BBLN, TBC1D32, LDB3, ZNF20, MRNIP,
PAIP1, VPS26B, GSTA4, RSPH4A, CHCHD6, CA14, OLFM2, PALM3, TMEM106B, SPRN, EGFL8, NKAIN1, MAGEA4, UQCC5, ZFP64, HOXC11, ERCC2, ZNF248, SLC37A3, DDR2, TUBB4A, SLC60A2, BBS2, DPF1, ZNF875,
PPP2R5D, DDX50, IFT22, ATG12, SPHAR, KCNH3, EFNB3, PLEKHA8, VARS1, CHST6, PTMS, SMO, UROS, WARS1, FKBP7, NIPSNAP2, CRIPAK, RBM15B, OTUD7A, FCGRT, SEPTIN11, TAF11, TPPP, CDC23, STIMATE,
ARF5, ZNF529, CIB2, RNF5, PANK1, HOXC8, CCNB1IP1, ARID1A, HIP1, ZSWIM7, ZNF329, VIPAS39, FAM53C, ACTR1A, LYPD6, MTUS1, H2AB1, TEX22, COX15, CAMK2N1, FGFR2, DOCK3, TMEM150C, PCDHGA12, SIX5,
VASH2, RPL22L1, DGCR6, EHMT2, GTF2I, CALR, GLRB, LAMB2, TSPYL4, PCDHB2, TTLL13, SLC25A29, JPH4, SRSF12, SERF1A, POU6F1, HINT1, MSH5-SAPCD1, FBXL17, NEK5, QRICH2, ACTR3B, HIP1R, ZNF516, NUDT19,
EFEMP2, WHR1, ANKRD52, TCAF1, ZFX, ZNF449, ENHO, ZSCAN5DP, ETV4, ECD, PLBD2, KIAA1549, SCN4B, SPRY4, RNF41, ZNF433, ALX4, SENP7, KBTBD3, EXT2, HOXA3, BMPR1A, ZNF853, HOXA4, ZNF3,
MUM1, CTXN1, SLC22A14, PAXIP1, ZNF627, ZNF333, ADAM11, NFIX, SERPINH1, CPT1C, TMEM231, ZNF30, DHRS4-AS1, KATNAL2, ZEB1, INAFM1, ACAD11, CACNA2D2, SH3RF1, OSBPL1A, ZP3, POGLUT2, PCGF3, H6PD, RAB34,
ZNF205, SIX1, ZNF358, PCDHA9, MSRA, VCAM1, SEC11A, DPYSL4, WBP11, CES3, GABBR1, CDH24, THOC5, RBP1, CARS1, DHRS2, MTMR12, SAT2, ETV5, NEIL2, BBOF1, C6orf163, FANCE, ZNF432, RND2,
ENKUR, INTU, KNDC1, BICRA, SEC14L1, NPM3, PCGF6, DDX39B, KIAA1586, SEMA6A, NF2, PACC1, CCDC22, SLC6A13, PDCD11, ZC3HAV1L, DNAJC18, TMEM81, TPGS2, C3orf62, GPC2, ZNF678, HSD17B1, ZNF658, MEIS2,
CHRNA10, ALDH6A1, DBF4B, TMED9, MAST3, NENF, SNX3, GAS1, DBN1, ZNF491, SSR4, TTC38, CDC25C, NME4, PRKACA, DGCR2, GNPDA1, LRRC39, PRKN, GPER1, ARHGAP21, NT5C3B, LDB1, DMBX1, PLEKHG2,
ADGRB2, CCDC3, ZNF232, TIAM2, UQCRQ, ASNS, CDK19, STRADB, TNKS2, CADM2, PCDHB16, MLF2, ZSCAN30, SEC24C, TNFRSF10C, COX18, POMGNT2, CMTR1, POLI, RFX2, ECI2, NR2F1, ZSCAN31, CBX2, FOXK1,
TGIF2, ICA1L, GMDS, CASTOR2, CDK20, AKR1C3, RNF215, CSRNP2, MRPS17, CUTC, GAGE13, TBL1X, C6orf47, ZSCAN9, PJA1, BCL9, ASIC1, PCDHB4, JAG1, BCAP31, ZNF213, KLHL17, TSPAN33, GRK4, FAM8A1,
RHBDL3, SLC35E2B, ST7-OT4, MAP3K12, PRICKLE4, ZNF615, C11orf42, ELMOD3, DDOST, ARID3C, NOD1, RAB4B-EGLN2, ZNF280C, TIGD3, CFAP206, RABL2B, FAM227A, PEMT, PORCN, WDR55, RHBDD2, PCDHA10, CARM1, DHX32, PRMT7,
ZSWIM5, PSMA2, VWA5B2, INTS8, ASCC1, KLHDC3, PRKAR2B, CCR10, ZKSCAN8, SLC22A17, CCDC40, CDK2AP1, EIF4EBP2, CIBAR1, TXNRD3, SKIDA1, TRAK2, ZBED8L, ZNF799, PRKCSH, DUSP9, PHC1, YY2, SERF1B, CDK16,
GYS1, SOX8, CD207, SEC31B, FAM228B, POFUT4, ZNF25, UTRN, PKDREJ, FAM86B2, ARMH4, SIAE, HEY2, ANKRA2, ZNF789, LAG3, ZNF66, FGF18, ZNF641, LINC02897, GOT1, SEC63, SLC25A28, OGDHL, HNRNPA0,
PCDHB3, FAM120B, ID4, RBPMS2, HIF1A, SNTA1, ZNF320, PRKG1, PFKM, NUDT13, SLF2, RERG, LMBR1L, FBXO2, MED23, STX16-NPEPL1, PGAP1, ADSS1, CA5B, ATP6AP1L, BRSK2, GNMT, SLC6A8, EBPL, FAM114A2,
CBS, ARVCF, TET1, MYADML2, TCEA2, USP28, SARDH, DACT3, CRYAB, FBXW4, PGD, KIF3A, PLEKHH1, TMEM94, AKT1, ADAMTS13, MMP16, PPIB, DNAAF4, TTC19, GOLGA6L19, PGGT1B, VSNL1, STX10, KCNN1,
ZNF75D, ETV1, DVL2, MANEAL, ODF2, ELOVL3, USP9X, MMP25, TTLL1, CEP120, ASAP3, PTOV1, SOX18, SOX6, EDRF1, UGGT1, CACNB3, OTUD3, TTC34, THOC3, TGFB3, ZKSCAN1, TMEM9, EFCAB8, LIX1L,
CUEDC2, MAGEE1, SF3B5, VSIG10, KLRC4-KLRK1, CSPG5, GPR137C, POTEJ, LMOD1, POLR3A, PSD, TSPYL1, HSPA4, PRR3, PDE4B, STK35, ZNF774, METAP1D, MMUT, CNN2, EYA1, KDM6B, PLPP7, HOGA1, PLPPR4,
GHR, BEGAIN, MSRB3, TPD52L1, ZKSCAN7, GPR179, ZNF211, SMIM8, SYNM, DPCD, ZNF391, CACNA1H, PAFAH1B3, CLCC1, DENND5A, AKR1C2, OTUD5, SELENOW, SBK1, PSKH1, LATS1, H2AB2, CASTOR1, CT45A5, MYL6B,
CFAP53, ZNF558, FBXO30, COXFA4, AGER, CCDC157, CSNK2B, TTC13, ZDHHC4, S100A1, ID3, C10orf88, PIMREG, CSKMT, ZNF562, TBC1D9B, TENT4A, BBS7, CPLANE2, DDX46, MINDY4, SLC27A1, GAGE12C, FOXP4, DYNLT1,
PCDHGA9, ZNF74, POTEI, ASGR1, SSBP3-AS1, NPHP3, GBA2, ARID1B, LINGO1, WNK3, ZFYVE16, TFE3, CCDC93, SLC2A4, RAD1, POLN, TBC1D24, MYL5, STX11, SRPK2, PHGDH, PAX6, PRDX2, GAGE12E, SRRM3,
BCL2L2-PABPN1, ARPIN-AP3S2, EMC9, PIGH, ZNF790, TBCD, ACACB, ATG9A, EXTL2, KCND1, BACC1, PLD3, TCF7L1, FRAT1, KCNQ2, MTRFR, P4HA1, DNAH10OS, FAM53B, GAGE12D, FCHSD1, RARB, VARS2, GOLGA6L10, ZBED8,
CERS2, CHP1, FKBP10, TTC23, CPAP, MAMSTR, NBPF3, ARB2A, KBTBD7, DECR1, TET2, MERTK, RSPH1, FRAT2, PLCG1, PXYLP1, LDAF1, CACNA1G, ATP6V0E2, GPRASP2, RAB9A, BAG6, ZNF528, CHID1, BARX1,
SSR2, PHLPP2, GSTT2, SLC25A30, SEMA4C, RNF14, PDGFC, OSR1, SLC4A3, NDST2, TTYH3, PPP1R3C, TMED7-TICAM2, MSANTD2, CD101, TXN2, ZNF490, HEATR5B, OR7D2, COL3A1, CT45A3, CBX8, RNF216, TRIM39, PHF21A,
ZNF225, GNAZ, MAPT, PTPA, C5, TAF5, EFNA4, GAGE12H, MTRES1, FBXO42

Low expression (917):
BTBD8, RASEF, ZNF704, GCA, TEC, JAK1, PIP5K1B, NRCAM, SWAP70, HSPH1, STK26, ANG, AMN1, QNG1, EPSTI1, CDYL2, CCDC91, THADA, AQP3, NR3C1, SPART, LCP1, VAV3, CYB5A, CCDC15,
USP53, HTATIP2, LYPLAL1, KCTD12, EPM2AIP1, GBP3, IRS2, DOCK8, TNS1, INPP1, MLH1, CHCHD5, COBLL1, ACSS1, RNASE4, FBXO41, ELF4, IGF1R, THOC7, IFT70A, TMEM102, PTPN2, MRPS28, YLPM1, ATP6V1G1,
COL6A3, WDTC1, CRBN, ST20-AS1, USP25, RFTN1, NMI, GEMIN8, CETN3, GLUL, MRE11, IMMT, ACBD3, G3BP1, PSMB8, PDHX, CEBPZ, RAB7A, H4C8, PSD4, PFKP, DDX27, ENG, COX17, UBE2E3,
MRPL17, GCC2, SLC39A8, FXYD5, TRNT1, NUBPL, TBC1D23, NRIP1, C21orf91, CCDC122, SPTSSA, ATP1A1, WNK1, PLP2, RAC2, MYCBP, ARFGEF2, MID1IP1, EMC3, KIAA0040, AMOTL1, COMMD8, OGFRL1, CCNB2, ATXN1,
TAF1B, HLA-A, FABP5, CSGALNACT1, SH2D2A, KRT80, GMPR, SACK1G, VAMP5, SPINT1, LACC1, FBLN5, CFAP45, LRRK1, ICAM2, NPL, SYTL4, FAM111B, TRPV2, ITGAM, GGTLC2, BMPR1B, UBE2E2, RHOBTB1, BASP1,
PCED1B, KCNK6, ARHGEF6, SLC18B1, ACOT11, FRMD4B, SLFN11, ALKBH3, NEK7, SRSF4, UCHL3, PFDN4, SLX1B, TMEM154, EFCAB13, ARL8B, PAG1, BACH1, COQ5, MICAL1, TMCO1, TMOD3, RDH14, KLF12, ZMPSTE24,
NDUFC2, CAND2, ASXL2, IBA57, MED6, CIAO2A, UQCRC2, TXNIP, PALM2AKAP2, TRANK1, MLKL, TCIRG1, THUMPD3, SATB1, ATP6V1C1, ZNF140, EIF3J, ELL2, HDGF, CARHSP1, PUS7L, C1orf74, C4orf36, PRICKLE1, FILIP1L,
CSF1R, CADM1, PRUNE2, CERKL, ALG1L1P, PLEKHH2, CPQ, UCHL1, CXCR4, ARNT2, ZEB2, PCOLCE2, ZNF891, INPP5D, S100A14, MSANTD4, MAGEH1, FBLN2, FCMR, NFATC4, CUZD1, EPB41L3, MOCOS, GCSAM, SYT1,
SFMBT2, BEX4, SLC22A15, SETBP1, PAX8, ALDH1A1, GAB3, ZSCAN12, CDC42BPG, ARHGAP22, PRR29, DDX3Y, TAGLN2, PECR, FAM117A, FRG1BP, CEP350, SLX1A, BHLHE41, ITGB2, SEC13, KCNMB3, FAM107B, TRIM34, PLCB1,
SAMD10, INO80C, VIRMA, ABCA1, LDAH, CP, APIP, HDAC5, SERPINB1, PTPRE, BTG1, CLEC2D, SBNO2, STAU1, OSBPL9, RAB10, TOGARAM1, GGH, MRPL24, SDHAF2, CXorf38, IFIH1, AMMECR1, GSDMD, MGST2,
SLCO3A1, WIPF1, DOCK10, NIPSNAP3A, TTI1, ZFP91-CNTF, ARFGEF1, AP5S1, JMJD7, GOLPH3L, NIPSNAP3B, RINL, RABL3, CYP4V2, RALGPS2, H2AC8, CFAP20DC, CD38, CELF2, LOXL1, PIK3AP1, COL24A1, TRIM6, ACKR3, TSPOAP1,
CMPK2, SPAG16, ARHGAP25, ZNF583, LAPTM5, AGBL2, C8orf44-SGK3, CDH26, PGM5, IGSF10, CEBPD, NAALADL2, ATP8B4, DSC3, BEX2, ADPRH, PCDH9, PLSCR4, TMEM200B, PARM1, NRROS, SH2D4A, COL16A1, RASGRF1, CD163L1,
RUNX2, QPCT, ANK1, ANKRD18B, CCL2, CCBE1, DOCK2, H2BC8, IRF6, SLC4A8, OMG, KMO, SVEP1, PCDHGB1, ALOX5AP, SERPING1, BICDL1, COMMD3, GLYCTK, FEN1, EHHADH, IL32, CDKN1A, SNRPA1, PSTK,
CRYBG1, PSEN1, TATDN2, TPM3, AMPD3, MOB4, ZNRF2, TGFB1, TMEM245, UBALD2, CDC26, ENO2, MED16, SLC9A6, METTL25, CPM, FAM241A, MAN1A1, PSD3, ULBP1, TRAF3IP3, AP4S1, BMI1, GPR68, IFT25,
DYNLT3, AHR, DGKE, TNFAIP2, BRPF1, NSF, PLEKHF2, BCAP29, EMB, EIF5, SGK1, HERC5, NDRG1, MAP3K13, IKBKE, RUNX1, ITPR3, NUDT2, NIPAL2, KYNU, ELFN2, GPRIN3, HGD, SLC2A12, C8G,
ABCB4, HS3ST3A1, LUM, GPR61, KIAA0408, PDE3A, AGT, GGTLC3, DAPP1, LPAR5, PLLP, KCNJ5-AS1, SHANK2, GHRL, NCF2, CLSTN2, IRAK3, FBP1, RAPGEF5, CHRM4, SPN, PRICKLE2, OCIAD2, HSH2D, TNFRSF1B,
SLC4A4, MACROD2, FYB1, MCTP2, SLC27A2, GAS2, ACSL6, ME3, TSPAN11, EDN1, ATP8A2, ACP3, FAM209B, TMEM45B, HPGD, DLEU7, WNT11, ADIRF, STING1, MTHFS, TUBA4A, MTMR14, GBP2, NUBP1, PRRG4,
CHCHD7, TRAF3, HDAC9, ATG7, ZNF10, SDCBP2, RAP1A, SUSD1, RAE1, ANKH, MCCC1, CORO6, CDC42EP3, RAB5IF, GPR160, PDCD10, SH3TC1, FAR2, DMAP1, UTP23, ETS1, ABHD10, JAGN1, PTGS1, PMAIP1,
TGFBR2, DOHH, MRPS7, ATG13, NDUFB3, MTERF1, METTL13, HSF2BP, MDFIC, ESYT2, GALM, PLTP, OPN3, TTC7A, ITGA5, MRPL53, MICB, RTN4, IL7R, CRYBG2, PDGFD, AMY1A, PLIN1, XDH, ACVRL1,
KRT17, C19orf33, GRAP, NEGR1, CD22, ABCB1, TLR4, RPGRIP1, CYP2J2, NR5A2, CA2, SIDT1, TRPM2, GALNT14, ADA2, PTPN22, PTHLH, THRB, ZNF572, LSAMP, BANK1, COL8A2, CCR7, PKP1, CNTN1,
LRRK2, PROM1, IRAG1, ST8SIA4, ELOVL2, AMY1C, ABHD1, C3orf70, TDRP, ZYG11A, HTRA3, SLC16A5, RIMS2, PID1, GGT5, KCNQ5, DPYSL3, MAPRE1, TMPRSS9, MTF1, TESMIN, SEMA4A, TXNDC9, FNTA, RPRD1B,
SPOP, PIGB, GSAP, CTSZ, EXOSC10, ZFP36L2, IRF7, MAP3K21, C3orf52, PSTPIP2, PHF11, LIMS1, MTM1, RAB21, RUMY1, STXBP3, NRAS, HLF, KDM3A, TAF3, IL15, ATP2C2, MBLAC1, ANKRD28, EDARADD,
BPNT1, VPS33A, POLE4, FUT4, PCTP, MANSC1, ARFRP1, DPYD, GAB2, TMCC3, ZNF628, CEPT1, NBAS, MEF2C, PTGES3, PMEL, PCNX2, HNRNPDL, PSME4, KDM2B, TIPIN, NABP1, NEDD9, NUDT9, ADSS2,
VAPA, COQ7, KNTC1, MYH9, TRIM59, RGS16, ICAM1, C1D, BOLA3, PSMD7, RRP8, LAMTOR5, H3-5, SNTB1, ADAT3, CALM1, CDCA7L, NPM2, GCNT3, PLCL1, USH2A, CD53, ZNF469, GREM1, SYTL5,
CD52, RUBCNL, ANGPTL2, H2AC16, SPIN3, PRDM5, CRISPLD1, A4GALT, MAF, PPARGC1A, NFE2, H2BC9, APBA1, GNA15, PPP1R16B, FAM209A, RNF182, KIT, ERG, ARMCX1, CEACAM6, KRT16, TNFSF12, GALR2, COCH,
KCNS3, MPZ, PTPRR, KRT81, DTX1, COL10A1, MYO15A, STK33, CCDC68, TMEM163, BICC1, MKRN2OS, SLCO5A1, STC1, IFI44L, AMY1B, TESC, FGF13, MT1F, HNF4G, S1PR1, FAM24B, RPS4Y1, YME1L1, WDR89,
SLC35F5, GCNT1, ESF1, H2BC4, FHIT, KLF5, DEMA1, NSRP1, IFI16, PTS, CD46, FBRS, RNF115, ABCB10, OXR1, SLC44A1, SCFD1, CCNH, BRK1, SERPINE3, MAIP1, PREX1, LMO7, DENND4A, BMAL2,
FZD6, NIBAN1, LIMS3, B3GNT2, ATAD2, DARS2, INTS7, TXN, PRR11, PLAG1, KLF11, JADE2, DHX38, MLH3, DLC1, CAPN7, DUS1L, NIT1, SLFN13, LEPROT, EML2, ANAPC10, NMB, CYB5R2, RAD18,
RRN3, FADD, GGT2P, CASP10, RAB31, PDLIM1, GNAI1, PYROXD1, SERPINI1, SSH3, PEX11A, NMT1, MRPL27, UTP20, PRDM1, NETO2, TRAF2, HNRNPCL1, LARP4, LARGE2, CREG2, UNC5C, SLAMF7, BCL11B, SELL,
MRAP2, ILDR2, RGCC, GADD45G, DMKN, SEMA3D, SLC2A5, H1-3, TP63, CYTH4, CEP15, HEYL, RBM24, PIWIL4, ASB2, H4C1, MAT1A, IL1A, TENM2, IKBKE-AS1, LGI4, LXN, SCAND3, HLA-DPB1, MYO7B,
CACNA1D, ANOS1, NRXN3, JPH2, JPH1, FSTL4, ITPRIPL1, GALNT13, PIEZO2, BIN2, PEG3, SUSD4, CLEC2B, ZBED10P, SERPINA5, IL22RA1, ANKRD29, B3GALNT1, SMOC1, ACE, NOTUM, NCKAP1L, FOXP2, ELN, ZNF365,
CXCL3, RELN, KDM5D, PTPN7, APBB1IP, TCN2, RUMY2, CTRL, TMEM259, AKAP3, MECOM, MCM4, TMCO4, AKT3, MAP3K5, EMILIN2, CA13, TSPAN31, GPN1, MEF2A, H3C12, P2RX5, CPED1, NAAA, RBM45,
NUTM2D, EXOC8, LENG9, CPNE1, STAT5A, PLEKHB2, TRAPPC10, CCDC88B, PPM1H, STX3, SERPINF2, CAMK1, CMAS, GPR19, ANAPC5, CCDC90B, IGFBP4, NPR2, STAMBPL1, ARPC1B, RUMY4, CALM2, ZNF300, DCUN1D1, NBN,
SMIM12, GNAI3, SLC40A1, FGF11, VPS29, MAP7, NSUN2, GORASP2, UMPS, PIK3CB, CYP1A1, KIAA1217, PNPO, H2BC21, RNASEL, CCDC39, DPM1, GADD45A, HSP90AA1, DPH6, A2M, MLF1, SOCS1, MDK, LMTK3,
PPP1R1C, SCN2A, PHYHIP, RNLS, WDR17, GUCY1B1, CES1, CYSLTR1, ERC2, H1-5, SCN3A, PRR15, NPFF, CCDC38, TLR2, EBF1, AKR1B10, ESPN, CSF2RA, TNFRSF8, MYO3B, KRT13, LYNX1, GDA, SHISA2,
PRSS16, ACSS3, CYP19A1, PRKCQ, AFF2, TMEM156, APOA1, ISLR, IL1B, HLA-DQA1, SLC35G5, ALOX5, THSD7A, TXK, CYGB, RBP4, ZNF311, PSD2, ANKRD22, GSTT1, SYT13, CD33, ACTG2, IL1RN, TNFSF15,
TACR1, SNHG28, NCKAP5, SACK1A, PRDM8, KRT14, NUP62CL, RNASE1, LRMDA, NXF3, TSPYL5, ST20-MTHFS, IRAG2, USP9Y, MPV17L, CCDC152, IAH1
